# WAY-119261

Organism: Homo sapiens
Source: Probes & Drugs

Targets (8):
- FFP: biochemical pActivity 4.3
- PRNP (prion protein (Kanno blood group)): cellular pActivity 5.23
- MAPT (microtubule associated protein tau): biochemical pActivity 4.6
- IMPA1 (inositol monophosphatase 1): biochemical pActivity 5.55
- GFER (growth factor, augmenter of liver regeneration): biochemical pActivity 7.46
- RORC (RAR related orphan receptor C): biochemical pActivity 4.95
- ALDH1A1 (aldehyde dehydrogenase 1 family member A1): biochemical pActivity 4.9
- RXFP1 (relaxin family peptide receptor 1): biochemical pActivity 4.8
